Organism: Homo sapiens
Source: Enrichr library CellMarker 2024
Set type: marker genes of a cell type
Resource: http://bio-bigdata.hrbmu.edu.cn/CellMarker/

Genes (10):
- DCX (doublecortin)
- MAP2 (microtubule associated protein 2)
- NEFL (neurofilament light chain)
- NRCAM (neuronal cell adhesion molecule)
- ONECUT2 (one cut homeobox 2)
- OTX2 (orthodenticle homeobox 2)
- POU5F1 (POU class 5 homeobox 1)
- RB1 (RB transcriptional corepressor 1)
- SEMA5A (semaphorin 5A)
- TUBB3 (tubulin beta 3 class III)

Gene list: Neuron Retina Human
